Disease: agenesis of the corpus callosum with peripheral neuropathy
Species: Caenorhabditis elegans
Database: Alliance of Genome Resources disease annotations
Description: A neurodegenerative disease characterized by autosomal recessive inheritance with early onset of severe sensory-motor polyneuropathy, variable degree of agenesis of the corpus callosum, amyotrophy, hypotonia, and cognitive impairment that has material basis in homozygous or compound heterozygous mutation in the SLC12A6 gene on chromosome 15q14.
Identifier: DOID:0090003
Synonyms: ACCPN; agenesis of corpus callosum with neuronopathy; agenesis of corpus callosum with peripheral neuropathy; Agenesis of Corpus Callosum with Polyneuropathy; Andermann syndrome; Charlevoix disease
Parent terms: is a autosomal recessive disease; is a neurodegenerative disease; is a neuropathy; is a Agenesis of Corpus Callosum
Evidence codes: IEA electronic annotation

Associated genes (1):
- kcc-2 (K+/Cl-Cotransporter): implicated via orthology, IEA based on SLC12A6 (Hsa), Slc12a6 (Mmu)
